Caligus clemensi: curated Gene Ontology annotations
Source: UniProt-GOA
Evidence codes: ISS sequence or structural similarity

innate immune response (biological process, GO:0045087)
- B2MG (Beta-2-microglobulin): involved in, ISS

response to virus (biological process, GO:0009615)
- B2MG: involved in, ISS

extracellular region (cellular component, GO:0005576)
- B2MG: located in, ISS
